Gene list: Osteomyelitis
Species: Homo sapiens
Database: Harmonizome dataset DisGeNET Gene-Disease Associations
Description: A bone inflammation disease that results_from infection located_in bone and located_in bone marrow. (Experimental Factor Ontology, EFO_0003102)
Link: https://www.disgenet.org/browser/0/1/0/C0029443
Set type: disease
Association: gene-disease associations curated from genetic association studies
Measurement: genetic association by data aggregation from genome-wide association and other genetic association studies

Genes (119):
- HLA-DQB1 (major histocompatibility complex, class II, DQ beta 1)
- DHCR24 (24-dehydrocholesterol reductase)
- LRRC4 (leucine rich repeat containing 4)
- IL18R1 (interleukin 18 receptor 1)
- AIM2 (absent in melanoma 2)
- ALB (albumin)
- IL12RB1 (interleukin 12 receptor subunit beta 1)
- NFATC1 (nuclear factor of activated T cells 1)
- ATP7A (ATPase copper transporting alpha)
- CYBA (cytochrome b-245 alpha chain)
- NCF2 (neutrophil cytosolic factor 2)
- IL6 (interleukin 6)
- IL13RA2 (interleukin 13 receptor subunit alpha 2)
- MMP13 (matrix metallopeptidase 13)
- EBP (EBP cholestenol delta-isomerase)
- BLNK (B cell linker)
- STAT3 (signal transducer and activator of transcription 3)
- HBB (hemoglobin subunit beta)
- IGLL1 (immunoglobulin lambda like polypeptide 1)
- MMP1 (matrix metallopeptidase 1)
- CXCL2 (C-X-C motif chemokine ligand 2)
- CD79B (CD79b molecule)
- TNFSF11 (TNF superfamily member 11)
- NTRK1 (neurotrophic receptor tyrosine kinase 1)
- RETREG1 (reticulophagy regulator 1)
- MBD4 (methyl-CpG binding domain 4, DNA glycosylase)
- MYD88 (MYD88 innate immune signal transduction adaptor)
- NCF1 (neutrophil cytosolic factor 1)
- CRP (C-reactive protein)
- PGM3 (phosphoglucomutase 3)
- TNF (tumor necrosis factor)
- TM2D1 (TM2 domain containing 1)
- LPIN2 (lipin 2)
- GSR (glutathione-disulfide reductase)
- RNF34 (ring finger protein 34)
- TCIRG1 (T cell immune regulator 1, ATPase H+ transporting V0 subunit a3)
- IL17A (interleukin 17A)
- CCL2 (C-C motif chemokine ligand 2)
- IL34 (interleukin 34)
- CLCN7 (Cl-/H+ antiporter 7)
- BCL6 (BCL6 transcription repressor)
- LRRC8A (leucine rich repeat containing 8 VRAC subunit A)
- RIPK3 (receptor interacting serine/threonine kinase 3)
- SERPINE1 (serpin family E member 1)
- IL1B (interleukin 1 beta)
- NGF (nerve growth factor)
- DEFB4B (defensin beta 4B)
- IL10 (interleukin 10)
- IFNA1 (interferon alpha 1)
- TBX22 (T-box transcription factor 22)
- ATL3 (atlastin GTPase 3)
- RBM45 (RNA binding motif protein 45)
- TMEM158 (transmembrane protein 158)
- LCT (lactase)
- HIF1A (hypoxia inducible factor 1 subunit alpha)
- MOXD1 (monooxygenase DBH like 1)
- BTK (Bruton tyrosine kinase)
- PSTPIP2 (proline-serine-threonine phosphatase interacting protein 2)
- PTGS2 (prostaglandin-endoperoxide synthase 2)
- FLVCR1 (FLVCR choline and heme transporter 1)
- DERL1 (derlin 1)
- IKBKG (inhibitor of nuclear factor kappa B kinase regulatory subunit gamma)
- CTSK (cathepsin K)
- IL4 (interleukin 4)
- CAST (calpastatin)
- PLEKHM1 (pleckstrin homology and RUN domain containing M1)
- CD6 (CD6 molecule)
- CCR5 (C-C motif chemokine receptor 5)
- NOS3 (nitric oxide synthase 3)
- TIMP1 (TIMP metallopeptidase inhibitor 1)
- SYK (spleen associated tyrosine kinase)
- IL1RN (interleukin 1 receptor antagonist)
- ETS1 (ETS proto-oncogene 1, transcription factor)
- TLR4 (toll like receptor 4)
- SPTLC2 (serine palmitoyltransferase long chain base subunit 2)
- HLA-DRB1 (major histocompatibility complex, class II, DR beta 1)
- FN1 (fibronectin 1)
- HPGD (15-hydroxyprostaglandin dehydrogenase)
- GDNF (glial cell derived neurotrophic factor)
- IL1A (interleukin 1 alpha)
- DEFB4A (defensin beta 4A)
- TLR2 (toll like receptor 2)
- CD79A (CD79a molecule)
- CCL11 (C-C motif chemokine ligand 11)
- CSF3 (colony stimulating factor 3)
- CHI3L1 (chitinase 3 like 1)
- CXCR4 (C-X-C motif chemokine receptor 4)
- C1orf52 (chromosome 1 open reading frame 52)
- CPOX (coproporphyrinogen oxidase)
- IFNA13 (interferon alpha 13)
- SLC9A6 (solute carrier family 9 member A6)
- ANO5 (anoctamin 5)
- ATL1 (atlastin GTPase 1)
- FCF1 (FCF1 rRNA-processing protein)
- SMUG1 (single-strand-selective monofunctional uracil-DNA glycosylase 1)
- BAX (BCL2 associated X, apoptosis regulator)
- CTSG (cathepsin G)
- CYBB (cytochrome b-245 beta chain)
- NLRP3 (NLR family pyrin domain containing 3)
- CCL3 (C-C motif chemokine ligand 3)
- IFNGR1 (interferon gamma receptor 1)
- SLCO2A1 (solute carrier organic anion transporter family member 2A1)
- DNMT1 (DNA methyltransferase 1)
- ITGA2 (integrin subunit alpha 2)
- TCF3 (transcription factor 3)
- ACOT7 (acyl-CoA thioesterase 7)
- CARD9 (caspase recruitment domain family member 9)
- TP53BP2 (tumor protein p53 binding protein 2)
- FGF2 (fibroblast growth factor 2)
- RHOF (ras homolog family member F, filopodia associated)
- PTCH1 (patched 1)
- SF1 (splicing factor 1)
- ARG1 (arginase 1)
- FOXP3 (forkhead box P3)
- STAT1 (signal transducer and activator of transcription 1)
- IFNG (interferon gamma)
- EBI3 (Epstein-Barr virus induced 3)
- PIK3R1 (phosphoinositide-3-kinase regulatory subunit 1)
- SUMF2 (sulfatase modifying factor 2)
